# Microglial cell, Hippocampus

Organism: Mus musculus
Source: CellMarker 2.0
Tissue: Hippocampus
Condition: normal

Marker genes (38):
- Irf5 (interferon regulatory factor 5): experiment (PMID 34107264)
- C1qc (complement component 1, q subcomponent, C chain): experiment (PMID 31951107)
- Oasl2 (2'-5' oligoadenylate synthetase-like 2): experiment (PMID 31018141)
- Siglec1 (sialic acid binding Ig-like lectin 1, sialoadhesin): experiment (PMID 32152116)
- P2ry12 (purinergic receptor P2Y, G-protein coupled 12): experiment (PMID 31018141)
- Tmem119 (transmembrane protein 119): experiment (PMID 31018141)
- Lpl (lipoprotein lipase): experiment (PMID 31018141)
- Top2a (topoisomerase (DNA) II alpha): experiment (PMID 31018141)
- Aif1 (allograft inflammatory factor 1): experiment (PMID 31209021)
- Arpc1b (actin related protein 2/3 complex, subunit 1B): experiment (PMID 34107264)
- Apoe (apolipoprotein E): experiment (PMID 31018141)
- H2-Ab1 (histocompatibility 2, class II antigen A, beta 1): experiment (PMID 31018141)
- Csf1r (colony stimulating factor 1 receptor): experiment (PMID 31209021, 34107264)
- Lgf1: experiment (PMID 31018141)
- CCd74: experiment (PMID 31018141)
- Ctss (cathepsin S): experiment (PMID 31951107)
- H2-Aa (histocompatibility 2, class II antigen A, alpha): experiment (PMID 31018141)
- Trem2 (triggering receptor expressed on myeloid cells 2): experiment (PMID 34107264)
- Itgam (integrin alpha M): experiment (PMID 34107264)
- Mpeg1 (macrophage expressed gene 1): experiment (PMID 31951107)
- Cd74 (CD74 antigen (invariant polypeptide of major histocompatibility complex, class II antigen-associated)): experiment (PMID 34107264)
- Cd163 (CD163 antigen): experiment (PMID 32152116)
- Irf8 (interferon regulatory factor 8): experiment (PMID 31951107, 34107264)
- Rab3il1 (RAB3A interacting protein (rabin3)-like 1): experiment (PMID 31951107)
- Clec7a (C-type lectin domain family 7, member a): experiment (PMID 31018141)
- C1qa (complement component 1, q subcomponent, alpha polypeptide): experiment (PMID 31951107)
- Cd68 (CD68 antigen): experiment (PMID 34107264)
- Irf7 (interferon regulatory factor 7): experiment (PMID 31018141)
- Fcgr2b (Fc receptor, IgG, low affinity IIb): experiment (PMID 34107264)
- Tyrobp (TYRO protein tyrosine kinase binding protein): experiment (PMID 31951107, 34107264)
- Hif1a (hypoxia inducible factor 1, alpha subunit): experiment (PMID 31018141)
- Ifit2 (interferon-induced protein with tetratricopeptide repeats 2): experiment (PMID 31018141)
- Mcm2 (minichromosome maintenance complex component 2): experiment (PMID 31018141)
- Cx3cr1 (C-X3-C motif chemokine receptor 1): experiment (PMID 31018141, 31209021)
- Spp1 (secreted phosphoprotein 1): experiment (PMID 31018141)
- Tgfbr1 (transforming growth factor, beta receptor I): experiment (PMID 34107264)
- Ifit3 (interferon-induced protein with tetratricopeptide repeats 3): experiment (PMID 31018141)
- Cst7 (cystatin F (leukocystatin)): experiment (PMID 31018141, 31951107)

Cell Ontology: CL:0000129
Papers: The Major Risk Factors for Alzheimer's Disease: Age, Sex, and Genes Modulate the Microglia Response to Aβ Plaques. Cell reports 2019 (PMID 31018141) | α2-Chimaerin is essential for neural stem cell homeostasis in mouse adult neurogenesis. Proceedings of the National Academy of Sciences of the United States of America 2019 (PMID 31209021) | Novel Alzheimer risk genes determine the microglia response to amyloid-β but not to TAU pathology. EMBO molecular medicine 2020 (PMID 31951107) | CD300f immunoreceptor is associated with major depressive disorder and decreased microglial metabolic fitness. Proceedings of the National Academy of Sciences of the United States of America 2020 (PMID 32152116) | Rescuing Over-activated Microglia Restores Cognitive Performance in Juvenile Animals of the Dp(16) Mouse Model of Down Syndrome. Neuron 2020 (PMID 33027640) | Sublayer- and cell-type-specific neurodegenerative transcriptional trajectories in hippocampal sclerosis. Cell reports 2021 (PMID 34107264)
